Organism: Drosophila melanogaster
Source: Alliance of Genome Resources curated wild-type expression

Genes expressed here (1):
- mtSSB (mitochondrial single stranded DNA-binding protein): (larval stage, protein expression) PMID:1460464

Structure: muscle cell of abdominal 7 dorsal oblique muscle 1
Any muscle cell (FBbt:00005074) that is part of some abdominal 7 dorsal oblique muscle 1 (FBbt:00058723).
Identifier: FBbt:00000919
Synonyms: A7 DO1 cell
Parent terms: is a muscle cell of A1-7 dorsal oblique muscle 1; is a abdominal 7 dorsal oblique muscle cell; part of abdominal 7 dorsal oblique muscle 1
